Organism: Candida dubliniensis CD36
Source: Gene Ontology annotations
Aspect: molecular function
Evidence codes: IEA electronic annotation

Genes annotated directly (1):
- RIB4: enables, IEA

GO term: riboflavin synthase activity
Catalysis of the reaction: 2 6,7-dimethyl-8-(1-D-ribityl)lumazine + H+ = 5-amino-6-(D-ribitylamino)uracil + riboflavin.
Identifier: GO:0004746
Synonyms: vitamin B2 synthase activity
Parent terms: is a transferase activity, transferring alkyl or aryl (other than methyl) groups
